PD082682
Homo sapiens, Probes & Drugs

Targets (4):
- CTSB (cathepsin B): biochemical pActivity 5.23
- CTSK (cathepsin K): biochemical pActivity 9.22
- CTSL (cathepsin L): biochemical pActivity 6.05
- CTSS (cathepsin S): biochemical pActivity 6.35
